microRNA set: protein methylation
Species: Homo sapiens
Database: miEAA, miRPathDB GO Biological process mature

microRNAs (24):
- hsa-miR-21-5p
- hsa-miR-200a-3p
- hsa-miR-186-5p
- hsa-miR-17-5p
- hsa-miR-155-5p
- hsa-miR-125b-5p
- hsa-miR-218-5p
- hsa-miR-27a-3p
- hsa-miR-708-5p
- hsa-miR-15a-5p
- hsa-miR-29b-3p
- hsa-miR-126-3p
- hsa-miR-181b-5p
- hsa-miR-484
- hsa-miR-615-3p
- hsa-miR-26a-5p
- hsa-miR-29a-3p
- hsa-miR-195-5p
- hsa-miR-15b-5p
- hsa-miR-181c-5p
- hsa-miR-193b-3p
- hsa-miR-200b-3p
- hsa-miR-6730-3p
- hsa-miR-27b-3p
